# CGGBP1 (CGG triplet repeat binding protein 1)

Organism: Homo sapiens
Source: ChEA3 tissue library, breast
Content: genes co-expressed with the factor in samples of this tissue

Co-expressed genes (300):
VAMP7, PCNP, LYSMD3, MOB1A, CRBN, SAXO6, PAIP2, KIF2A, GET1, DCLRE1A, NXT2, KIAA1586, ELOVL7, C3orf38, DCK, ARMC8, MED12L, PPM1A, ZFAND1, NCOA4, ANKRD28, PRUNE1, C6orf62, ATF2, ZBTB14,
ATE1, PGRMC1, BEX3, NT5C3A, ARB2A, RAB27B, FGFR1OP2, RAB4A, PCGF5, MTPN, MLH3, RAB37, STXBP3, MFSD1, TBPL1, SSX2IP, ARL15, SH3BGRL2, CNST, LYPLAL1, CCT6A2P, PRIMPOL, MOB1B, CAAP1, GABARAPL2,
SNAP23, CGRRF1, PIP4P2, TLK1, RNF11, ZFAND6, H2AC6, ZNF367, SUSD1, PRKAR1A, PIP4K2A, P2RY12, ACRBP, XK, RGS18, GNG11, RP11-1180F24.1, TM6SF1, NFE2, SEPTIN7, CFAP161, ALOX12, CXCR2P1, LY6G6F, H2BC9,
CLEC1B, AL078584.1, ENKUR, RAP1B, TUBB1, GP1BA, RUFY1, PF4, ARMCX6, EFHC2, TREML1, MYL12A, F13A1, GUCY1B1, CMTM5, PPBPP2, OST4, MPIG6B, OR2B6, AC007906.1, GATA1, MAP3K7CL, MBNL1, RGS10, AC093616.4,
PPBP, RP11-578F21.9, TNFSF4, PTP4A2P2, RRM2P3, SELP, KIF28P, LGALSL, GRAP2, MEIS1, HEMGN, CAVIN2, ISCA1, RAB11A, EMC3, RP3-370M22.8, CCDC175, ZNF271P, RNF138, P2RX1, DAPP1, MBNL3, PTCRA, AC006116.27, FAM81B,
TMEM140, CCNG1, NAT8B, H3C10, ZNF24, MPP1, DAZAP2, CRYL1, BBOF1, SCFD2, SPX, SLFN14, RHOBTB1, H1-6, BNIP2, BIN2, UIMC1, ARHGAP18, SNCA, PLA2G12A, TBC1D23, SH3BGRL, GLYATL1P1, RGS6, HBQ1,
CDC42SE2, BANK1, ARMC3, LY6G6D, SKAP2, ACCSL, DDX11L10, MORC1, RP11-142C4.5, TRIM40, ANKDD1B, NT5M, XXBAC-BPG32J3.20, TRAPPC6B, RCHY1, ASS1P1, OR2B2, LIMS1, ZNF438, WDR44, FRMD3, SMIM5, BEND2, LZIC, LSMEM1,
SWI5, SUCNR1, GGTA1P, DDX11L9, ZBTB26, PTGS1, CABP5, RIOK3, NEDD1, DIMT1, BNIP3L, ARL8B, TTC33, TRIQK, PDCD10, H4C9, MPL, ZMYND12, KLRA1P, PF4V1, CHD1L, ANKRD55, DNM3, RAB33A, ADIPOR1,
ZBTB34, CMTM2, TAL1, GP9, GLYATL1P2, TRPC2, NCBP2L, LUC7L2, MTRNR2L7, MMRN1, NPPA, SVIP, SCGB1C1, TZMP1, MFAP3L, GFI1B, H2BC21, MTRF1L, DAMA-236L13.19, NRGN, CCT6A3P, PXT1, GNG8, PKHD1L1, GP6,
GSTA6P, XPNPEP1, PDE5A, TSC22D1, SLC9A9, VN1R110P, IPO11, DAD1, TRBV28, VEPH1, ABCC4, RAB5A, ARMCX3, TXNL4B, ITGB3, MYCT1, PLEK, B2M, HEXIM2, GNAZ, SETD9, ARLN, FBXO7, SCGB1C2, AGBL5,
MAX, ARL6IP5, YPEL5, NIPSNAP3B, RPA1, ERLN, PDE6H, FOXN2, PPP1R2P1, ARL6IP6, RP11-206L10.8, MCEMP1, CTD-3214H19.16, H4C10P, CARD16, PPP6C, IL7, DENND4C, RP11-798K23.5, SNX2, NDUFA5, DCUN1D1, RP11-632K20.7, STAU2, MATR3,
RSU1, TRAK2, JAK2, TMX1, ASF1A, KAT2B, E2F6P4, GABPA, LRRC37A16P, RBM18, DYNLT3, CLEC12A, ZNF185, HACD4, AQP10, TRBV7-5, STX7, MICU1, TSPAN33, ZNF25, MMD, EIF1B, NDUFAF4, RP5-1055C14.6, H4C15
